Organism: Homo sapiens
Source: MSigDB 2026.2.Hs, Human Phenotype Ontology

Members (6):
PCSK9, ABCG5, APOB, ABCG8, LDLRAP1, LDLR

Gene list: HP_MYOCARDIAL_STEATOSIS
Myocardial steatosis. Steatosis in the myocardium. [https://orcid.org/0000-0002-0736-9199]
Exact source: HP:0006693
